Phenotype: Decreased numbers of nephrons
Species: Homo sapiens
Database: Human Phenotype Ontology gene annotations
Description: A reduction in the count of nephrons per kidney.
Identifier: HP:0005563
Synonyms: Oligonephronia
Parent terms: is a Abnormal nephron morphology

Genes with this phenotype in their diseases (2):
- HNF1B (HNF1 homeobox B): renal cysts and diabetes syndrome (OMIM:137920)
- PBX1 (PBX homeobox 1): congenital anomalies of kidney and urinary tract syndrome with or without hearing loss, abnormal ears, or developmental delay (OMIM:617641)
